Organism: Homo sapiens
Source: Harmonizome dataset DisGeNET Gene-Disease Associations
Set type: disease
Association: gene-disease associations curated from genetic association studies
Measurement: genetic association by data aggregation from genome-wide association and other genetic association studies

Genes (29):
ABL1 ALB BCL2 C12orf42 CD33 CD79A CEP85L CR2 FGFR1 ICAM1 JAK2 KIT KRT7 MPO MSH2 NINJ1 NOTCH1 NRAS OLIG2 PDGFRA PDGFRB PTPN11 SCLY SEC31A TAL1
TLX1 TP53 TPR ZMYM2

Gene list: Precursor T-Cell Lymphoblastic Lymphoma
Link: https://www.disgenet.org/browser/0/1/0/C1292758
